Abnormality of the costochondral junction
Homo sapiens, Human Phenotype Ontology gene annotations

Any anomaly of the costochondral junction. The costochondral junctions are located between the distal part of the ribs and the costal cartilages, which are bars of hyaline cartilage that connect the ribs to the sternum.

Identifier: HP:0000919
Synonyms: Costochondral juctions abnormal
Parent terms: is a Abnormal rib morphology
Child terms with annotated genes: Bulging of the costochondral junction (4); Rachitic rosary (7); Wide-cupped costochondral junctions (1); Enlargement of the costochondral junction (10); Progressive calcification of costochondral cartilage (1); Costochondral pain (1)

Genes with this phenotype in their diseases (4):
- ARSL (arylsulfatase L): Brachytelephalangic chondrodysplasia punctata (ORPHA:79345, occasional)
- DLK1 (delta like non-canonical Notch ligand 1): Kagami-Ogata syndrome due to paternal uniparental disomy of chromosome 14 (ORPHA:96334, occasional)
- RTL1 (retrotransposon Gag like 1): Kagami-Ogata syndrome due to paternal uniparental disomy of chromosome 14 (ORPHA:96334, occasional)
- MEG3 (maternally expressed 3): Kagami-Ogata syndrome due to paternal uniparental disomy of chromosome 14 (ORPHA:96334, occasional)

Further genes annotated to more specific terms (17):
- SLC26A1 (solute carrier family 26 member 1)
- DNAJC21 (DnaJ heat shock protein family (Hsp40) member C21)
- PRKG2 (protein kinase cGMP-dependent 2)
- SBDS (SBDS ribosome maturation factor)
- FGFR3 (fibroblast growth factor receptor 3)
- SLC34A1 (solute carrier family 34 member 1)
- PHEX (phosphate regulating endopeptidase X-linked)
- SLC34A3 (solute carrier family 34 member 3)
- DDR2 (discoidin domain receptor tyrosine kinase 2)
- DYM (dymeclin)
- VDR (vitamin D receptor)
- ALPL (alkaline phosphatase, biomineralization associated)
- CYP2R1 (cytochrome P450 family 2 subfamily R member 1)
- SRP54 (signal recognition particle 54)
- NOG (noggin)
- CTNS (cystinosin, lysosomal cystine transporter)
- CYP27B1 (cytochrome P450 family 27 subfamily B member 1)
